GO term: lipoyltransferase activity
Species: Dictyostelium discoideum
Database: Gene Ontology annotations
Description: Catalysis of the reaction: (R)-lipoyl-5'-AMP + L-lysyl-[lipoyl-carrier protein] = (R)-N6-lipoyl-L-lysyl-[lipoyl-carrier protein] + AMP + 2 H+.
Identifier: GO:0017118
Parent terms: is a acyltransferase activity, transferring groups other than amino-acyl groups
Aspect: molecular function
Evidence codes: IBA biological aspect of ancestor

Genes annotated directly (1):
- DDB_G0287107 (hypothetical protein): enables, IBA
